Bare Lymphocyte Syndrome, Type I
Homo sapiens, DisGeNET, curated associations

UMLS: C1858266
Class: Disease or Syndrome

Associated genes (4):
- TAP2 (transporter 2, ATP binding cassette subfamily B member): score 0.71; CTD, GENOMICS_ENGLAND, ORPHANET; 2 papers
- TAPBP (TAP binding protein): score 0.61; CTD, GENOMICS_ENGLAND, ORPHANET; 1 papers
- TAP1 (transporter 1, ATP binding cassette subfamily B member): score 0.60; CTD, GENOMICS_ENGLAND, ORPHANET; 1 papers
- B2M (beta-2-microglobulin): score 0.30; ORPHANET; 1 papers
